Gene set: vitamin D metabolic process
Species: Homo sapiens
Database: Harmonizome dataset GO Biological Process Annotations 2025
Description: The chemical reactions and pathways involving vitamin D, any of a group of related, fat-soluble compounds that are derived from delta-5,7 steroids and play a central role in calcium metabolism. Specific forms of vitamin D include calciferol (ergocalciferol; vitamin D2) and cholecalciferol (calciol; vitamin D3). (Gene Ontology, GO_0042359)
Link: http://amigo.geneontology.org/amigo/term/GO:0042359
Set type: biological process
Association: gene-biological process associations from curated gene annotations
Measurement: association by literature curation

Genes (13):
- CYP11A1 (cytochrome P450 family 11 subfamily A member 1)
- CYP1A1 (cytochrome P450 family 1 subfamily A member 1)
- CYP24A1 (cytochrome P450 family 24 subfamily A member 1)
- CYP27B1 (cytochrome P450 family 27 subfamily B member 1)
- CYP2R1 (cytochrome P450 family 2 subfamily R member 1)
- CYP3A4 (cytochrome P450 family 3 subfamily A member 4)
- FGF23 (fibroblast growth factor 23)
- GC (GC vitamin D binding protein)
- LGMN (legumain)
- LRP2 (LDL receptor related protein 2)
- PIAS4 (protein inhibitor of activated STAT 4)
- UGT1A3 (UDP glucuronosyltransferase family 1 member A3)
- UGT1A4 (UDP glucuronosyltransferase family 1 member A4)
